Kinase: MKNK1 (MAPK interacting serine/threonine kinase 1)
Species: Homo sapiens
Database: KEA3, PhosphoNetworks.rawKSI library
Content: substrates found on protein microarrays (PhosphoNetworks)

Substrates (31):
- CCM2 (CCM2 scaffold protein)
- CD99L2 (CD99 molecule like 2)
- CSRP3 (cysteine and glycine rich protein 3)
- EIF2AK2 (eukaryotic translation initiation factor 2 alpha kinase 2)
- EIF4A2 (eukaryotic translation initiation factor 4A2)
- EIF4B (eukaryotic translation initiation factor 4B)
- GEMIN7 (gem nuclear organelle associated protein 7)
- GNA12 (G protein subunit alpha 12)
- GPBP1L1 (GC-rich promoter binding protein 1 like 1)
- HIRIP3 (HIRA interacting protein 3)
- HLCS (holocarboxylase synthetase)
- MAD2L1 (mitotic arrest deficient 2 like 1)
- MLX (MAX dimerization protein MLX)
- MRPL18 (mitochondrial ribosomal protein L18)
- MTA1 (metastasis associated 1)
- NDUFB4 (NADH:ubiquinone oxidoreductase subunit B4)
- NFATC4 (nuclear factor of activated T cells 4)
- NOL7 (nucleolar protein 7)
- OTUD7B (OTU deubiquitinase 7B)
- PGM1 (phosphoglucomutase 1)
- PINX1 (PIN2 (TERF1) interacting telomerase inhibitor 1)
- PLG (plasminogen)
- PLK1 (polo like kinase 1)
- RAG2 (recombination activating 2)
- RBM17 (RNA binding motif protein 17)
- RPA2 (replication protein A2)
- RRAGC (Ras related GTP binding C)
- SFMBT1 (Scm like with four mbt domains 1)
- SOX10 (SRY-box transcription factor 10)
- UHMK1 (U2AF homology motif kinase 1)
- ZCCHC8 (zinc finger CCHC-type containing 8)
